nuclear inner membrane
Homo sapiens, Harmonizome dataset GO Cellular Component Annotations 2025

The inner, i.e. lumen-facing, lipid bilayer of the nuclear envelope. (Gene Ontology, GO_0005637)

Link: http://amigo.geneontology.org/amigo/term/GO:0005637
Set type: cellular component
Association: gene-cellular component associations from curated gene annotations
Measurement: association by literature curation

Genes (30):
- ARL6IP6 (ARF like GTPase 6 interacting protein 6)
- ATP11B (ATPase phospholipid transporting 11B (putative))
- ATP1B4 (ATPase Na+/K+ transporting family member beta 4)
- CBX3 (chromobox 3)
- DPY19L2 (dpy-19 like 2)
- EMD (emerin)
- FAM209A (family with sequence similarity 209 member A)
- FAM209B (family with sequence similarity 209 member B)
- GHRHR (growth hormone releasing hormone receptor)
- IFI27 (interferon alpha inducible protein 27)
- LBR (lamin B receptor)
- LEMD2 (LEM domain nuclear envelope protein 2)
- LEMD3 (LEM domain containing 3)
- MAJIN (membrane anchored junction protein)
- MATR3 (matrin 3)
- PSEN2 (presenilin 2)
- PTGS2 (prostaglandin-endoperoxide synthase 2)
- SIRT1 (sirtuin 1)
- SLC75A1 (solute carrier family 75 member 1)
- SMAD1 (SMAD family member 1)
- SMAD3 (SMAD family member 3)
- SUN5 (Sad1 and UNC84 domain containing 5)
- TERB1 (telomere repeat binding bouquet formation protein 1)
- TERB2 (telomere repeat binding bouquet formation protein 2)
- TM7SF2 (transmembrane 7 superfamily member 2)
- TMEM120B (transmembrane protein 120B)
- TMEM201 (transmembrane protein 201)
- TMEM43 (transmembrane protein 43)
- TMX4 (thioredoxin related transmembrane protein 4)
- UNC50 (unc-50 inner nuclear membrane RNA binding protein)
